Gene list: cell secretion variant WBPhenotype:0000258
Species: Caenorhabditis elegans
Database: WormEnrichr library Phenotypes WormBase 2018
Set type: genes associated with a phenotype

Genes (79):
adk-1, ahcy-1, arf-5, asns-1, bed-1, C49A1.1, copa-1, copb-1, copb-2, copg-1, copz-1, cytb-5.1, czw-1, eas-1, egas-3, egl-15, epg-3, F56A8.5, gbf-1, his-31, hpo-8, hprt-1, kin-2, let-268, let-60,
lgc-54, lin-65, lpin-1, lrp-1, lrp-2, mca-3, metr-1, misc-1, mrpl-2, npp-20, npp-8, nsf-1, paa-1, pat-2, pes-7, pmt-1, ptp-4A2, R07H5.9, rab-10, rfgp-2, rpl-12, sams-4, sams-5, sar-1, sec-16A.2,
sec-20, sec-23, sec-24.2, sem-5, sft-4, smgl-1, smgl-2, snap-1, snr-1, snr-4, snr-5, snr-6, sos-1, suco-1, syx-5, T05H4.4, T19D2.3, T24B8.7, taf-5, uso-1, vab-10, vps-20, vps-32.2, vps-37, wah-1,
Y110A7A.7, Y49E10.21, Y61A9LA.5, Y65B4A.2
